Organism: Homo sapiens
Source: Enrichr library Elsevier Pathway Collection
Set type: genes taking part in a curated pathway
Resource: http://www.transgene.ru/disease-pathways/

Genes (52):
ADCYAP1 ADCYAP1R1 BRAF CREB1 DRD2 EDN1 EDNRA EGF EGFR ERBB2 ERBB3 ESR1 ESR2 ETS1 FAS FASLG FGF2 FGFR1 FGFR2 FOS GAB1 GNAI1 GNAI3 GNAQ GNAS
GRB2 IL6ST ITPR1 JUN LIF LIFR MAP2K1 MAP2K2 MAPK1 MAPK3 NRG1 OXT OXTR POU1F1 PREB PRL RAF1 RASGRF1 RASGRP1 SHC1 TGFB1 TGFB3 TNF TRH TRHR
VIP VIPR1

Gene list: Prolactin Production
